microRNA set: CCL2
Species: Homo sapiens
Database: miEAA, miRTarBase mature

microRNAs (10):
hsa-let-7g-3p, hsa-miR-124-3p, hsa-miR-518a-5p, hsa-miR-98-5p, hsa-miR-155-5p, hsa-miR-495-3p, hsa-miR-26b-5p, hsa-miR-1-3p, hsa-miR-206, hsa-miR-24-3p
